# ZNF34 (zinc finger protein 34)

Organism: Homo sapiens
Source: ChEA3 tissue library, retina
Content: genes co-expressed with the factor in samples of this tissue

Co-expressed genes (299):
ZNF510, CCDC181, GPBP1, ZNF883, NCOA2, CCDC191, ARL6, SYT1, IFT88, EPB41L5, GDAP1, COA5, ZNF879, PCARE, PRKACB, ARMC8, ZNF502, EPB41, SVOP, ANKRD33B, RUFY3, SESN1, CADM1, VPS36, DOP1A,
COX20, TRAK1, PCDHA11, CDK20, WASF3, CILK1, NEK4, SEC24B, CNGA3, SPAG8, TRBV26OR9-2, EPB41L2, SLC35F1, PDIK1L, TMEM244, ZNF33A, MREG, MARCHF1, RPS27P25, DIRAS2, AGAP1, PCDHAC2, MAP2, RP11-213G2.3, PHYHIPL,
KDM5B, SAXO6, SYT9, ADCY1, XPA, GKAP1, FBXO3, PPFIA2, PROM1, LRIT3, GRAMD1B, RLF, ZNF398, NCOA1, TRBV26, KAT2B, PTPN13, UNC13B, CH17-472G23.4, BRAF, CDHR1, NEUROD1, DENND5B, CTBP2, FAM234B,
ACVR2A, ANKRD17, HIPK1, WDR17, MAGI3, SMIM13, OLFM3, ZFAND4, SETD2, AP3M2, AUH, PLEKHM3, IMPG2, FAM8A1, BCL2L11, MAP3K13, LCA5, DNAJC27, FZD3, SETDB2, SCAF8, B3GAT2, SLC25A12, SNHG33, FAM184A,
FAM76A, ASB8, CADM2, PPP1R9A, TBCCD1, MAP7, ESRRG, MYNN, PCDHB4, WAC, BBS4, ZNF385B, NTNG2, EPM2A, SPATA6, AASDH, BTRC, TSLIG2, AKAP9, TTC32, RSPH4A, NECAP1, AFTPH, ICA1L, KIF3A,
HERPUD2, CNOT7, FSD1L, PWWP2A, TCERG1L, PLCXD2, MADD, KAT6A, MATCAP2, CFAP210, RNF170, MSI1, SLU7, CEP120, EML1, CRB1, CWF19L2, MTMR9, TPD52, PRKRA, PKMP3, CERKL, BTBD8, DNAJC18, PIH1D2,
RP11-327P2.7, RP11-4K3__A.3, CPE, CFAP91, ZBTB34, RD3, PCDHA13, AMER3, ARFGEF1, CHRNB2, MRLN, TOP2B, CLASP2, PEX5L, TMEM74, PDC, ATP6V1B2, USP42, FBXO21, FAM161B, ARHGAP42, PPM1A, TERF2IP, KLHDC2, LRRC27,
PIKFYVE, FAM89A, EPHA3, UBR3, PSD, PPM1L, FAM161A, ZRANB1, RAB28, RASGRF2, RP11-372E1.7, SSX2IP, SLC35E1P1, DTX1, CLASP1, ORMDL1, RSBN1L, MXI1, TRIM23, CDC40, THAP9, PRM3, BICRAL, ARL14EP, TUB,
CFAP418, MMD2, DCAF17, GLMN, OR13E1P, ZYG11B, CCDC89, NRCAM, ATXN7L3B, CASZ1, SMAP2, KCTD7, KIF1B, TRIM2, ARB2A, UBXN10, TOMM70, ABLIM2, CAMTA1, ZNF721, SCMH1, ELMOD1, DPF3, ST7L, UBL3,
MACO1, MARK1, PAIP2B, GPATCH11, SCG3, CNTNAP2, CHN2, RBM18, KIAA0232, AGGF1, DNAJC12, RP1, RCVRN, ASNSD1, RGS16, ZNF10, KMT5B, LRRIQ1, AMPH, TRIB2, RSBN1, YTHDC1, GIGYF2, CNNM4, BRSK2,
DUSP26, KCNA3, ZNF197, FOXO3, FAM222A, DHRS7, CLCN3, TMCC1, KIFAP3, ECEL1, ZHX1, TRIM9, ARNT, GIN1, NR1D2, GABRB3, GPR162, ZNF540, LRTM2, PGBD5, SLC1A7, WI2-1896O14.1, CRBN, CCSAP, BEND5,
ANKRD46, STRBP, ASIC4, KLHL8, SERF1B, WNT10A, PHF3, ZNF30, FAM168A, ZDHHC17, FGD4, ZNF654, PAIP2, FRMPD1, GGTA2P, GLULP5, KBTBD3, RORA, TOGARAM1, PEX1, ZDBF2, CRX, ACSL6, RALGPS2
